GO term: Fc-epsilon receptor I complex
Species: Mus musculus
Database: Gene Ontology annotations
Description: A protein complex composed of an Fc-epsilon RI alpha chain and an Fc-epsilon RI gamma chain dimer with or without an Fc-episilon RI beta chain and additional signaling components. The complex functions primarily as an activating receptor for IgE.
Identifier: GO:0032998
Synonyms: FceRI complex
Parent terms: is a Fc receptor complex
Aspect: cellular component
Evidence codes: IBA biological aspect of ancestor; IDA direct assay; IEA electronic annotation; IMP mutant phenotype; ISO sequence orthology

Genes annotated directly (2):
- Fcer1g (Fc receptor, IgE, high affinity I, gamma polypeptide): part of, IMP (part of mast cell) PMID:14764707; IEA; IBA
- Ms4a2 (membrane-spanning 4-domains, subfamily A, member 2): part of, IDA (part of mast cell) PMID:14764707; IBA

Genes annotated directly: part of, ISO (5):
Pirb, Pira2, Pira13, Lilra6, Pira12
